# regulation of response to oxidative stress

Organism: Homo sapiens
Source: Harmonizome dataset GO Biological Process Annotations 2025
Set type: biological process
Association: gene-biological process associations from curated gene annotations
Measurement: association by literature curation

Any process that modulates the frequency, rate or extent of response to oxidative stress. (Gene Ontology, GO_1902882)

Genes (15):
ABCD1, AIFM2, ALOX5, GGT7, KEAP1, MACROH2A1, MCTP1, NFE2L2, PINK1, PRKN, RBX1, SELENON, SLC25A14, STOX1, USP25

Link: http://amigo.geneontology.org/amigo/term/GO:1902882
